# dorsal spinal cord development

Organism: Bos taurus
Source: Gene Ontology annotations
Aspect: biological process
Evidence codes: IBA biological aspect of ancestor; IEA electronic annotation; ISS sequence or structural similarity

The process whose specific outcome is the progression of the dorsal region of the spinal cord over time, from its formation to the mature structure. The dorsal region of the mature spinal cord contains neurons that process and relay sensory input.

Genes annotated directly (1):
- DRAXIN (dorsal inhibitory axon guidance protein): involved in, ISS; IBA; IEA

Further genes annotated to more specific terms (1):
- LHX5 (LIM homeobox 5)

Identifier: GO:0021516
Parent terms: is a animal gross anatomical part developmental process; part of spinal cord development
Child terms with annotated genes: spinal cord association neuron differentiation (1)
